Organism: Danio rerio
Source: Alliance of Genome Resources disease annotations
Evidence codes: IEA electronic annotation

Associated genes (1):
- flna (filamin A, alpha (actin binding protein 280)): implicated via orthology, IEA based on FLNA (Hsa)

Disease: X-linked cardiac valvular dysplasia
A heart valve disease characterized by multivalvular dysplasia and regurgitation with more severe phenotypes in hemizygous males compared to heterozygous females that has material basis in mutation in the FLNA gene on chromosome Xq28.
Identifier: DOID:0111765
Synonyms: congenital valvular heart disease; CVD1; CVDPX; Dystrophie valvulaire associee a FLNA; EDS 5; EDS5
Parent terms: is a X-linked monogenic disease; is a Ehlers-Danlos syndrome; is a congenital heart disease; is a Myxoma; is a mitral valve prolapse
